# HMX3 (H6 family homeobox 3)

Organism: Homo sapiens
Source: ChEA3 tissue library, osteoblast
Content: genes co-expressed with the factor in samples of this tissue

Co-expressed genes (300):
ENO1P2, MTND5P30, RP11-478B9.3, RPL23AP4, RP11-640B6.1, RP11-344H11.5, SNRPGP8, ANKRD63, SETP11, RP11-764I5.1, RP11-129O7.2, PCP4, ADAM7, RP11-157L3.6, RPL3P12, GNAI2P1, BCAP31P2, CALCP, KNOP1P3, RP11-443C10.3, RP11-670N15.2, RP5-925F19.1, TRAJ60, ZKSCAN7P1, CTC-788C1.2,
MIPEPP1, RP11-15E1.4, ECEL1P3, KRT18P4, OR5F1, E2F3P1, NXN, RP11-548K12.5, RP11-712C7.2, AF131216.1, RP11-422P24.9, AF241726.2, ARL2BPP8, KCTD10P1, MTND6P2, RP1-161N10.1, RP11-393I23.3, RP11-820I16.2, RP3-419C19.3, RP4-620F22.3, RPS29P6, VN1R69P, OR5M11, PRYP6, NACAP6,
NME1P1, AC010894.4, MT1CP, KIR3DL1, RP11-312A15.3, RP11-760D2.12, RP11-397G17.1, PRAMEF18, OR52E8, SCT, TPM3P4, OLIG1, RP5-875O13.7, RPL31P28, AC017080.1, CTD-2269E23.4, CTD-3066C23.1, OR9M1P, TMEM207, ZNF736P11Y, ACTL9, IGKV1D-35, RP11-6K23.1, GUSBP6, AC005741.2,
TAS2R60, RP4-680D5.4, CLDN9, RP11-439I14.3, RP11-492C2.1, CTD-2197M16.1, RP11-554D14.1, SLC25A1P5, POM121L10P, SIGLEC12, NUCLEOLINP2, RPS4XP21, FEZF1, BDH2P1, AC007677.2, OR1N1, RP11-640I15.2, AC098592.7, RP11-1085N6.1, RPL23AP76, RP11-66C24.1, RP11-31H5.1, AC005351.1, CTA-444M12.3, SELENOWP1,
TIPE3, SOX1, UBBP5, UGT1A12P, RP11-632K20.8, KCNJ18, MTND6P16, KIR2DS4, SPRR2F, RP3-406A7.1, FSCN1, LL0XNC01-73E8.1, IGBP1P3, RP11-543E8.2, DES, AC098592.6, TRMT112P7, GPR45, ARHGEF19, CLDN8, RP11-513D4.1, RP11-144C9.1, RP11-643G16.4, UBE2QL1, NUDT19P4,
H1-9P, DGCR8, TSSK2, RP11-109P14.8, HNRNPA1P74, NACAP5, CTD-2526A2.6, RP11-927P21.11, RP5-859I17.3, ANKRD13A, FAM236A, EYA2, ZNF849P, VN2R17P, FABP1, HNRNPA1P64, RP11-298C3.2, CTD-2135J3.4, ACTR3BP1, BNIP3P19, GEMIN8P3, MTND6P9, RP11-424E7.5, RPS17P8, TMEM121B,
FAM86EP, RP11-342F21.1, ASB10, H2BP6, HMGN2P47, RP11-152C15.1, SLC25A52, CTA-253N17.1, MMP17, RP11-958N24.2, DGKK, OR4X2, SYT6, FAM78B, OR2AG2, OR2J3, CCT5P2, E2F6P1, ELN, JCHAINP1, RP11-1267H10.2, ATOH8, RP11-458F8.3, PREB, RP11-75L1.6,
MICALL1, MTND2P18, RP11-286B5.1, MTND5P4, FGFRL1, ABCD1P4, OTUD7A, SPATA31A1, TSPAN18, DPP3P1, RP11-434I12.5, TGIF2-RAB5IF, SPNS2, RNF126P1, KANK4, RP11-74B21.1, CH17-264B6.3, RP11-344N17.3, RP3-468B3.4, TRBV21OR9-2, WNT1, SLC25A25, FAM53B, GGTLC3, OR1E1,
CLUHP5, POLR3H, H3P6, OR9H1, BTBD7P2, CTD-2193P3.1, TRIM6-TRIM34, PABPC1P10, RP11-474N8.9, USP9YP4, PLA2G2F, BTF3P9, LRRC4, CSMD2, ZBTB2, FAM25BP, RPL10L, KRT8P1, YWHAEP1, SLC38A12, USP17L13, KRT3, IL33R, RP11-126D17.1, RP11-524C21.1,
LZTS1, AGGF1P10, FAM86C1P, SPSB4, HOMER2, RPS3AP4, HIRA, RP3-393E18.3, EDDM3A, MRPS21P8, LRCOL1, AC108039.1, IFNA22P, AC005008.3, KRT77, RPL23AP41, CTD-2367A17.1, CDC42EP1, RP11-211N8.3, GLUD2, PMPCAP1, KCNQ5, RP11-51F16.9, DIRAS1, WNT10B,
TCP11X3P, MYB, RP11-131M6.1, MSX2P1, WDR4, TRAJ1, RP11-591L14.2, ZBED1, MTND5P17, TRBV6-7, RP11-320A16.1, RP11-529A4.12, PIM1, NACAD, CH507-210P18.3, RP11-1053O12.1, TXNP1, AC024937.4, SEZ6L, CDR2L, IHH, AC006445.6, AP005242.1, HNRNPA0, ST6GALNAC4P1,
CARMIL2, RP6-29D12.3, ZEB2P1, RP11-15H20.8, KRTAP4-12, RXRA, MEX3B, AC006070.12, ODAM, ZNF598, ARSDP1, ABHD5, PLD4, RP11-227G15.6, ZIM2, MTCO1P14, RP11-57C19.6, RPL7P5, CTBP2P6, RP11-215G15.4, CHST10, SPCS2P3, POU6F1, RNF34, RP11-584P21.4
